Agnosia
Homo sapiens, Harmonizome dataset DISEASES Text-mining Gene-Disease Association Evidence Scores 2025

A communication disorder that is a loss of ability to recognize objects, persons, sounds, shapes, or smells while the specific sense is not defective nor is there any significant memory loss. (Human Disease Ontology, DOID_4090)

Set type: disease
Association: gene-disease associations from automated text-mining of biomedical literature
Measurement: association by text-mining

Genes (1571):
OPRM1, OXT, TRPV1, PDYN, TAC1, PNOC, POMC, ARRB2, IL6, TRPA1, SCN9A, IL1B, FOS, LIPN, RIC8B, ALB, SCN10A, FAAH, PTGS2, PENK, CNR1, NGF, TRPM8, TNF, ARRB1,
BDNF, CYP2D6, KNG1, NPFF, TACR1, CRP, AIF1, NTS, IL10, P2RX3, INS, CRH, CACNA1B, TRIM13, OPRD1, GAPDH, COMT, HTR1A, HCRT, FOXP2, SCN11A, RBFOX3, GRIN2B, PXDN, PCSK5,
PXDNL, MAPT, CCK, SLC17A6, ACTB, MGLL, PSENEN, GFAP, TARDBP, SPINT2, NPY, SST, TLR4, SAG, GPR55, F2, PVALB, ASIC3, KCNJ6, CYP3A4, GAL, F3, SIGMAR1, APTX, IL1A,
ATP12A, ATP4A, SLC6A3, OXTR, SLC32A1, TRPV4, ACE, HTR2A, APP, PPIG, PRKACG, PRKACA, PTGS1, PRKACB, CREB1, DRD2, SLC6A4, GPT, CCL2, TH, CACNA1H, IFNG, SLC12A5, TRPV3, TGFB1,
CXCL8, UGT2B7, GRIN2A, APOE, MAOB, TRPV2, ADRA2A, PTPRC, ITGAM, CNR2, SCN3A, GRN, CAMK2A, NTSR2, P2RX4, MAOA, IL4, AKT1, S100B, CD4, GRM2, HCRTR1, DMTN, NPFFR2, C9orf72,
SYN1, GRM5, HTR3A, ACHE, PRKCG, AGT, BCHE, CASP3, GDNF, JUN, ADORA1, MECP2, PECAM1, GRIA1, KCNJ9, IL2, ANK1, MAPK3, CRHR1, PSEN1, CKM, ERAS, CKB, CYP2B6, CKMT2,
NPFFR1, CKMT1B, CCKAR, OSTF1, CD8A, ADRB2, P2RX2, KCNK2, NTRK2, SCN8A, CYP2C9, THY1, SLC1A2, KCNJ3, HTR1B, GAD1, NTRK1, SP9, SNCA, KCNK4, SCN1A, MMP9, NAPEPLD, KCNA3, DAGLA,
GAD2, ADRA2B, FGF2, CD68, MTOR, REN, PSEN2, SP6, CHAT, RHO, CRHR2, LRTOMT, CALM3, DLG4, LEP, PRL, ABCB1, IL18, CALML4, CALML6, SLC6A5, SETX, CALML3, CALML5, CX3CR1,
VIP, NOS1, GCG, SLC17A7, EDN1, AVPR1A, GPR18, PIK3CG, IGF1, MRGPRD, DRD1, LOX, DBH, GNAQ, CACNA1A, SYN2, SYN3, GRK2, KCNA2, PPARG, PIK3CB, CYP2C19, CX3CL1, PIK3CD, CCKBR,
IL17A, PIK3CA, MRGPRX1, CACNA1I, AVP, CNTNAP2, CCR2, GHRL, NFKB1, SRPX2, PRNP, EGF, GRIN1, CCL3, PLAT, NTSR1, SCN2A, FUS, MME, CXCL1, RGS4, UCHL1, BMP2, NAV1, PPARA,
MC1R, TBPL1, ACAN, GRM1, SRC, HPRT1, BCL2, KRT76, ESR1, FN1, CACNA1E, ORM2, GNAO1, STAT3, SCN5A, KCNS1, KCNQ2, GRPR, AVIL, CACNA1G, EIF2AK3, GSTM1, ORM1, ABHD6, SYP,
CYP1A2, HTR2C, CCL5, CSF2, ENO2, DNTT, P2RY12, NOS3, ATF3, VWF, ICAM1, AGRP, NPPA, SLC17A8, MPO, TLR2, MBP, GPT2, CHMP2B, FCGR3B, CALCA, CAV2, SLC1A3, FCGR3A, SCN4A,
LY96, HMOX1, TSPO, SLC35A2, SLC6A2, EDNRA, HIF1A, HRH1, ADRA2C, CXCL12, TNFSF11, TRPM3, NEFL, ADORA2A, TNNI3, ACRV1, CXCR4, PMCH, BGLAP, LRP5, ASIC2, NR3C1, CYP2A6, FGF7, GJA1,
CD34, CSF3, CXCL10, MYH14, LHB, LAPTM4A, DAGLB, CYCS, TPM3, CACNA1C, GAP43, GRP, RGS7, IL13, HMGB1, ENG, CALB1, EPO, CCR5, NPVF, CAV3, NPS, NGFR, PTH, ADRB1,
NTF3, GALR1, PIK3C2A, HTR1D, MMP3, HTR2B, VCP, ACP5, KCNK10, NT5E, OPRPN, GSK3B, CALCR, EDNRB, KCNA1, KCNH2, NES, DNAH8, PIEZO2, MRC1, ABCB10, PLG, MYD88, MMP13, SLC18A2,
SERPINA6, CD44, QRFP, SUCLG2, NFKBIA, GPR119, GNRH1, RGS7BP, POLI, TP53, RUNX2, ADCYAP1, MB, RGS20, ABHD12, CYP3A5, CASP1, CDKL5, EGR1, GRM3, GRIA2, TACR3, KCND3, TIMP1, COL1A1,
CD19, KITLG, FGF18, TRH, TAC3, CCL4, NAAA, KCNB1, HINT1, CTNNB1, NPPB, TRIM32, ADRA1A, BAX, CSF1R, SLC6A1, LCN2, HRH2, MMP2, FGF4, VCAM1, PDE5A, KCNK18, IL5, CPZ,
FGF10, KCNK9, FGF20, MLN, SLC12A2, CSF1, GALR2, FGF8, FGF6, KLK4, FGF9, ITGAX, FOSB, FGF17, FGF16, IL1RN, KCNQ3, TREM2, FGF22, FGF5, DPYSL2, AGTR1, CHRM3, ESR2, H3C12,
SERPINC1, FGF3, H3-5, P2RX7, H3C13, H3-4, H3-3B, KCND2, RGS17, CDK5, P2RX1, SNAP25, NTF4, CCL28, MAPK8, MC4R, HTR3B, ANXA5, SOD1, HP, ITGB1, HCRTR2, UGT1A4, CXCR2, IL1R1,
TACR2, NPY1R, CYP2C8, GPX3, RGS6, PRKG1, GPER1, FMR1, PIK3C3, NLRP3, PTGER4, ELN, PPP1R1B, UGT1A6, CYP2E1, EGFR, SPP1, SIRT1, HTR7, GPX5, ACE2, GPX7, GPX6, TBP, PANX1,
GPX2, GPX8, ARTN, GRM8, PCNA, ARR3, FGF13, NPY2R, FCGR2B, TRPC5, IFNB1, GCH1, HDAC9, BACE1, FOXG1, NPW, POTEF, CBR1, RHOA, DCX, IFNA1, CALB2, BMP7, EPHX2, KCNMA1,
TGFB3, KIAA0319, NPBWR1, CHRM4, AFP, COL3A1, RAMP1, RD3, CAV1, NOS2, ADAMTS5, ITPR1, GLB1, MLX, SLC18A3, GSR, MOG, OPN4, GPSM2, MOBP, GPR139, KLK3, F7, TNFRSF11B, REST,
UGT1A8, SP7, KCNA4, EMX1, HRH3, GPHN, DRD3, OLIG2, P2RY2, TMEM97, AVPR1B, UGT1A7, KIT, CALCRL, MAP2, SV2A, PTGES, UGT1A10, MAPK14, PNKP, PLCB3, H2BC21, CYP2C18, DLD, OGFR,
RGS11, PTGER3, KCNC1, UGT1A9, MYH6, GLUL, CEL, ITIH4, ANKK1, RAPGEF3, RGS8, FCGR2A, LAP3, ASIC4, PDGFRB, FOXP3, NEFH, GPR151, ADORA3, GRM7, ABCC8, PRLHR, QRFPR, HERPUD1, MC3R,
CDH5, ARG1, RGS12, KDR, SELL, NPB, UGT1A1, GABRA2, CD86, PRLH, TDP1, TRPC4, KCNK3, AP1B1, TJP1, ADAMTS4, GRIK1, PPARGC1A, OCLN, PDPN, UGT2B10, NFE2L2, RGS10, SOX9, GAST,
SLC1A1, GRK3, TMEM278, SCT, SERPINE1, ANPEP, TRPC1, SLC2A1, DRD4, TNFRSF1A, AMY1B, ALPL, HOMER1, ATM, NRXN1, B2M, GNB5, CD163, GRIN2C, CTRL, RGS19, KCNJ5, IL15, ADCY5, TPH2,
CARTPT, RTN4, HSPA4, SHANK3, FOXP1, ADRA1D, PTGER1, ADAMTS3, GPR35, CEACAM5, HAVCR1, LGI1, MLST8, SELP, NCAM1, CTSS, JAK2, KCNK1, HTR5A, GRIA4, CNTF, TTR, BDKRB2, RGS1, KISS1,
GPBAR1, SOCS3, CCL11, HTT, IL33, BIN1, CYBB, TNNT2, CACNA1S, CASP9, TRPC3, SELE, ALPP, REL, ASIC1, ARG2, PAX6, RAPGEF4, MRGPRX2, TRPC6, PYY, TCF20, XDH, RGS21, RPS6KB1,
ATP1A2, BHLHE22, GABBR1, NRG1, SQSTM1, GLP1R, PDE4A, CD274, RYR1, GFRA3, MMP1, TUBB3, P2RY13, RGS13, CXCR3, PNMA2, MYC, SYT1, LRRK2, MAPK1, PTEN, PTN, GLRA3, TLR7, MAPK11,
PIEZO1, RYR2, CXCL9, OPN1LW, GALT, IL7, HNMT, KCNJ11, CCR1, ADRA1B, PINK1, STAT1, CTSK, IL3, PDGFRA, GALR3, UGT1A3, TMBIM4, TLR3, EHMT2, PCSK7, KCNJ10, CEBPD, CD200, ERBB2,
PPIA, ADK, P2RY6, CA4, UGT2B4, CHRM2, NPR3, GRIN2D, TRPV6, ALOX5, ADIPOQ, CYP27A1, P4HB, NRXN2, RGS18, ITPR3, CYP19A1, HGF, CACNG2, NR1I2, APLNR, UGT2B17, PNMA3, TLR9, RPAIN,
AHI1, ELANE, GPR3, PRKCA, GFRA1, GHSR, NUBP2, TEK, SLC22A1, ATP7A, MAPK12, DCDC2, ENTPD1, AVPR2, HCN3, TPH1, LEPR, UGT2B15, ADRB3, GABBR2, GABRB3, NPHP1, CP, RGS16, GABRA1,
CBY1, UGT2A2, SORL1, CCN2, ANGPT1, HSP90AA1, HRH4, CHRNA6, UCN, DPP4, NPSR1, HSPA5, ALDH7A1, GRM4, UGT2A3, EPRS1, BECN1, PIRT, ENTPD3, NKRF, KCND1, UGT2B11, PPP1R9B, DLX5, HBB,
UGT1A5, NAGPA, HSP90AB1, LGALS3, IFNA2, SORT1, POU4F1, YWHAQ, UGT2B28, CPE, SHH, RGS2, PER2, PRKN, TIMP2, SOX2, RBM8A, STAP2, COL2A1, HCN4, PRDM12, RGS5, F8, CACNA1D, PRKCE,
AGTR2, ERVW-1, F11, RELN, CACNA2D1, ABHD4, USP5, XRCC1, CRHBP, MAPK13, GPR6, CST3, HTR1F, HDAC2, KCNJ8, GZMB, PF4, KCNQ5, SMAD2, FAAH2, ADCY8, IBSP, VIM, COL1A2, GNA12,
CAMK4, GABRG2, LTF, RAG1, TBK1, AGER, GRIA3, NTRK3, PLP1, ADCY1, MC5R, TAC4, CANX, FPR2, CPLANE1, SMAD3, PIP, DDC, ALPI, TAAR1, ATP1A3, CDH1, CLDN5, RELA, TAOK3,
TXNDC9, HDAC1, TRPM1, FLT1, TFRC, SFTPC, SERPING1, NOTCH3, KCNJ2, GPR32, FKBP5, TNMD, HCN1, P2RY4, KCNC4, DPP10, FCGR1A, ALPG, ITK, GPR12, ABCG2, SOST, CXCL11, DNAAF4, CALCB,
PARP1, EMCN, CCR7, FABP7, CXCL13, BMP4, AOC3, HBEGF, TMEM67, EFNB2, HMGCR, GOT2, PHGDH, SLC15A2, TMEM119, CD80, BMP8A, AR, VIPR2, MAP2K1, ENTPD8, TGFA, ELP4, RAG2, B3GAT2,
JAG2, DPP6, DNMT1, FLNA, UCP1, ATP2C2, PDGFB, PPP1R3A, GUCA2B, CC2D2A, LMX1B, INSR, AMH, CCL21, PRG4, LPL, FYN, PIR, CXCL5, EEF1A1, DNMT3A, IDO1, CASP8, ITGA2B, IL11,
NOX1, LAMP1, GHRH, NRTN, PCSK2, NLGN4X, CAMK2G, IFNA17, PNLIP, COMP, SHANK2, MAF, SERPINF2, PAX7, GRIK4, NLGN1, NLGN3, GJB6, TBR1, ADM, ADCYAP1R1, PGR, NOX4, SLCO1B1, AMPH,
NR1H4, BGN, IL31, CHRM1, MAP1LC3B, CD40, RETNLB, CNP, TET1, CD36, EPHB2, KCNK13, TRAF6, SDC1, CCL1, CFTR, KCNIP3, TGFB2, CACNA1F, MC2R, CXCR1, TRPM4, STH, RAB3IL1, CBLN1,
CYP3A7, C3, CCND1, PPY, UMPS, GUSB, CD28, BCL2L1, EEF2, DAO, METTL21A, CSN3, CELF4, PGF, CMIP, CTSB, CCL20, CEP290, DUSP1, H6PD, THBD, P2RY14, GNPTAB, TLR5, SYT2,
GNA15, FPR1, OXR1, RPL13A, SOX10, TBL1X, BDKRB1, SIM1, CD55, SCX, FBXO32, SPARC, HTR1E, NKTR, ADA, LTA, POLG, IKBKB, GRK5, POSTN, PPARD, CXCL2, GRIN3A, CYP1A1, IL18BP,
MSTN, ACTA2, TAFA4, IFNA4, ACTA1, IFNA10, CDH2, SEMA3A, HDAC5, VCL, AMY2B, THBS1, IFNA13, NTN1, KCNC3, IFNA7, IFNA14, IFNA21, CHRNA4, PTGIR, GLRA1, WNT5A, CA1, VGF, EGR2,
F2R, ANXA1, TLX3, IFNA16, IFNA6, GFRA2, IFNA8, ZIC4, EPHB1, IFNA5, PHF12, NPAS4, CD63, CHGA, SCRT1, CADM1, FOXN1, ATP13A2, IDO2, PROK2, RPGRIP1L, KISS1R, UCN3, UCN2, PDE6B,
ALDH18A1, IL31RA, AMY2A, LPAR1, PLA2G6, GDE1, HSH2D, FGF1, G6PD, SIRT3, SLC2A4, IL16, BMP8B, VTN, ANGPT2, GRM6, SCN7A, ANK3, MTHFR, RET, SCARB2, KEAP1, CDH17, NQO1, PPIB,
LRP1, FOXO1, VEGFC, DCTN1, ITGB2, LYNX1, BRAT1, UBQLN2, GLS2, NR3C2, NPHS1, ECE2, SDF4, PARK7, IGFBP2, IL6R, CSE1L, PRTN3, KCNIP2, DNASE1, DKK1, PLA2G2A, DCN, NOG, NF1,
APLN, GRIK2, TIPARP, UBC, HSPB3, SCARB1, CNTNAP1, F9, ATF6, TMTC1, FEN1, CTLA4, MYOD1, PLXNA2, NFATC1, PCDH19, TGFBR1, IRF8, EPHA1, PDCD1, LYVE1, ANO1, DBX1, STXBP1, TMEM106B,
GABRD, CD3E, LIM2, CBS, SGK1, SPR, FRYL, CSH1, ROBO1, GNA13, PAX2, TXN, CES1, TRIM63, IL9, CPT2, CSH2, ATXN2, CLU, FASLG, CTSD, PHF1, IL22, PICK1, PLA2G4A,
PTH2, IKBKG, MMP8, PCDHGA12, GNPTG, TRPV5, CD69, RPL10A, KRAS, C5AR1, BRAF, CDC42, CD9, CDKN2A, TRPM7, CCL7, NCAN, CHRNB2, WNT3A, P2RY11, EEF1A2, SCN1B, CNIH3, MFGE8, EARS2,
PRRT2, GABRA5, MRGPRX4, CHD1, PCSK1N, LY86, MMUT, IGF2, NHLRC1, KCNT1, SATB2, BCL11B, PPP6R3, CTRB1, ABCB4, CELF3, XCR1, YWHAZ, PRPH2, SLC6A13, PLCB1, VASP, CTRB2, ABCB11, TYROBP,
CDR2, HSD11B2, ABCA7, IL7R, OGA, PPAN-P2RY11, UBE3A, GH1, AANAT, ERVFRD-1, SLC2A3, CYREN, ADGRL3, ISL1, FABP5, DDIT3, CHCHD10, SP3, MEF2C, SPTB, RTP4, PGK1, SP8, SERPINF1, CASP6,
RETN, ECE1, SLCO6A1, ASPN, MRGPRE, CCR3, TPRA1, PSMD2, IGF1R, PCSK1, CYS1, FABP3, DPP3, STUB1, H1-2, CRY1, CLDN1, CTH, ERN1, ERV3-1, NTNG2, DYRK1A, CFL1, AMIGO2, IGLON5,
RBPMS, CFL2, LAMA1, DMD, STAT6, POU5F1, RPLP0, TOR1A, DICER1, STMN2, CBX8, RGS3, GPR65, OPTN, DPYSL5, USP3, ATXN7, MYOG, AHR, CA2, EFNA5, CMKLR1, PPP1R14C, EPM2A, ATG5,
EBF3, NLGN2, NFKBIZ, KRT14, PSMD5, CEBPB, RBFOX1, PRDX2, CD38, BMP6, ERBB4, BCL11A, KCNN3, NR4A1, PON1, LGALS4, NMB, ATXN3, HOMER2, NPR1, GLI1, VDAC1, PANK2, KRT7, PPRC1,
S1PR1, EFNB1, TG, RTN4R, HDAC6, TPMT, IL10RA, LCK, SRSF10, SLC6A11, SOX1, H2AC20, PHOX2B, LIF, LDLR, H2AC18, GALK1, PLAUR, PRKCD, ENTPD2, KRT19, LUM, DNMT3B, BCAN, MYH7,
GRIN3B, OGN, A2M, CLCA4, PTGIS, CLCA2, P2RX5, CCL22, SDHC, NEUROD1, CREM, SLIT3, ANK2, SHPK, EOMES, KLF4, ACKR5, ALOX15, EIF2AK2, NR1I3, MYH11, LMNB1, NRXN3, SLC6A8, TAGLN,
ENPP2, NRP1, CA8, COX4I1, CLDN7, SEC61A1, CD40LG, SLCO1A2, ATP6V0C, RLN3, EPAS1, P2RY1, PYDC1, ALDH1L1, NAMPT, NKX2-1, NEUROD6, CORT, PI3, JAK1, SHISA7, SAA1, MAP1B, EDN3, TSC22D3,
UCP2, SLC2A2, GRK1, KCNT2, HDAC4, APOB, HSPB1, SAA2, HTR3E, IDE, SLC17A9, C1S, C4A, RFX1, NFXL1, GUCY2C, PAM, COL5A1, NLRP1, IRS1, CXCR5, FBL, KCNG4, CHUK, COL18A1,
FMOD, ARC, RORB, THBS4, FFAR1, DLG2, VSX2, SERPINA1, NPC2, EPCAM, LTB4R, SMAD4, FBN1, RAB5A, DUOX1, TTN, SCN4B, POU3F1, XCL1, HSPB2, TLR1, NELFCD, RPS6, MTR, KCNN4,
TRPM5, RPL32, CELF5, TNFRSF1B, EIF4E, SLC7A11, NPC1, VIPR1, NMU, GNAL, SSTR2, LAX1, FFAR2, IRF3, MAG, TCTN1, LPAR5, MMEL1, NR4A2, ARHGAP32, TMEM176B, NMBR, CYP4F22, NTNG1, FXN,
NPBWR2, PRKDC, ITGAV, MMP10, SYT4, DISC1, CLOCK, MCHR1, CHRNA9, XPO1, NMS, DNM1L, BTNL2, MMP12, RPS6KA3, HOMER3, KCNQ1, CD33, SUFU, AKAP5, PLAU, REM1, ATP2A2, GATAD2B, MUSK,
VCAN, H1-1, SOD2, RABIF, STX6, SFTPB, TOP1, P2RX6, SLC20A2, ADAM10, FOXO3, MAPK7, DAG1, ABCC4, F2RL1, CASR, DNM2, LIPE, L1CAM, CTSL, MAPK9
